# microtubule polymerization (GO:0046785)

Organism: Drosophila melanogaster
Source: FlyEnrichr library GO Biological Process GeneRIF
Set type: genes linked to the term through PubMed papers that mention both

Genes (10):
- 192347
- alphaTub84B (alpha-Tubulin at 84B)
- cnn (centrosomin)
- DAAM (Dishevelled Associated Activator of Morphogenesis)
- ens (ensconsin)
- mnb (minibrain)
- msps (mini spindles)
- Patronin (patronin)
- san (separation anxiety)
- vtd (verthandi)
